Disease: non-syndromic X-linked intellectual disability 104
Species: Drosophila melanogaster
Database: Alliance of Genome Resources disease annotations
Description: A non-syndromic X-linked intellectual disability characterized by global developmental delay, mild to severe intellectual disability with variable seizures, poor or absent speech, and behavioral problems in males that has material basis in hemizygous mutation in the FRMPD4 gene on chromosome Xp22.2.
Identifier: DOID:0112018
Synonyms: INTELLECTUAL DISABILITY, X-LINKED 104; MRX104; XLID104; X-linked intellectual developmental disorder 104; X-linked mental retardation 104
Parent terms: is a non-syndromic X-linked intellectual disability; is a X-linked recessive disease
Evidence codes: IEA electronic annotation

Associated genes (1):
- CG42788 (uncharacterized protein): implicated via orthology, IEA based on FRMPD4 (Hsa)
